Organism: Homo sapiens
Source: Harmonizome dataset GeneRIF Biological Term Annotations
Set type: biological term
Association: gene-biological term associations from literature-supported statements describing functions of genes
Measurement: association by literature curation

Genes (17):
AR GHR DNMT3B TNF COL3A1 COL6A1 GPSM2 MPL TPM1 POLB COL12A1 S100A1 TOP1 C2 INSR ABCB1 IGF1R

Gene set: rotation
